# GO0003688 dna replication origin binding

Organism: Homo sapiens
Source: miEAA, miRWalk GO mature

microRNAs (24):
- hsa-miR-615-3p
- hsa-miR-100-5p
- hsa-miR-423-3p
- hsa-miR-99a-5p
- hsa-miR-92a-3p
- hsa-miR-197-3p
- hsa-miR-1296-5p
- hsa-miR-214-3p
- hsa-miR-744-5p
- hsa-miR-16-5p
- hsa-miR-877-5p
- hsa-let-7b-5p
- hsa-miR-125b-5p
- hsa-miR-331-3p
- hsa-miR-31-5p
- hsa-miR-500a-5p
- hsa-miR-501-3p
- hsa-miR-1-3p
- hsa-miR-324-5p
- hsa-miR-1226-3p
- hsa-miR-186-5p
- hsa-miR-34a-5p
- hsa-miR-505-3p
- hsa-miR-122-5p
